Organism: Mus musculus
Source: Enrichr library MGI Mammalian Phenotype Level 4 2024
Set type: genes associated with a phenotype
Resource: http://www.informatics.jax.org/

Genes (43):
Nphp3, Ehmt1, Antxr1, Nsd2, Ibsp, Diaph1, Tgfb1, Mecp2, Mmp14, Ednra, Mast4, Dym, Strada, Lztfl1, Ctsk, Ltbp3, Cdo1, Pitx2, Spry4, Fgfr3, Spry2, Gtf2ird1, Dmrt3, Csgalnact1, Hbs1l,
Sirt6, Slc6a5, Fgfr2, Fanci, Baz1b, Atr, Foxa2, Cbx2, Ehd1, Mecom, Npr2, Papss2, Msx2, Zic3, Chaserr, Lmna, Foxn3, Rai1

Gene list: Malocclusion MP:0000120
